Phenotype: abolished protein localization to nucleoplasm during cellular response to hydroxyurea
Species: Schizosaccharomyces pombe
Database: PomBase single-locus phenotype annotations
Description: A cell phenotype observed in the vegetative growth phase of the life cycle in which the localization of a protein to the nucleoplasm is abolished during a cellular response to hydroxyurea.
Identifier: FYPO:0002538
Synonyms: abolished protein localisation to nucleoplasm during cellular response to hydroxyurea; abolished protein localization to nucleoplasm during cellular response to HU; abolished protein localization to nucleoplasm during cellular response to hydroxyurea during vegetative growth; protein localization to nucleoplasm abolished during cellular response to hydroxyurea
Parent terms: is a abolished protein localization to nucleoplasm; is a abnormal protein localization to nucleoplasm during cellular response to hydroxyurea

Genes whose perturbation gives this phenotype (2):
- clp1 (Cdc14 family protein phosphatase Clp1): clp1-6A-b (amino_acid_mutation, Not assayed or wild type, microscopy) PMID:22918952; clp1-6A3A (amino_acid_mutation, Not assayed or wild type, microscopy) PMID:22918952
- rad3 (ATR checkpoint kinase Rad3): rad3delta (deletion, microscopy) PMID:22918952
